Organism: Homo sapiens
Source: Harmonizome dataset GO Cellular Component Annotations 2025
Set type: cellular component
Association: gene-cellular component associations from curated gene annotations
Measurement: association by literature curation

Genes (13):
- SETD1A (SET domain containing 1A, histone lysine methyltransferase)
- WDR5 (WD repeat domain 5)
- ASH2L (ASH2 like, histone lysine methyltransferase complex subunit)
- HCFC2 (host cell factor C2)
- DPY30 (dpy-30 histone methyltransferase complex regulatory subunit)
- WDR5B (WD repeat domain 5B)
- BOD1L1 (biorientation of chromosomes in cell division 1 like 1)
- RBBP5 (RB binding protein 5, histone lysine methyltransferase complex subunit)
- HCFC1 (host cell factor C1)
- WDR82 (WD repeat domain 82)
- CXXC1 (CXXC finger protein 1)
- BOD1 (biorientation of chromosomes in cell division 1)
- SETD1B (SET domain containing 1B, histone lysine methyltransferase)

Set: Set1C/COMPASS complex
A conserved protein complex that catalyzes methylation of histone H3. In Saccharomyces the complex contains Shg1p, Sdc1p, Swd1p, Swd2p, Swd3p, Spp1p, Bre2p, and the trithorax-related Set1p; in mammals it contains the catalytic subunit (SETD1A or SETD1B), WDR5, WDR82, RBBP5, ASH2L/ASH2, CXXC1/CFP1, HCFC1 and DPY30. (Gene Ontology, GO_0048188)
Link: http://amigo.geneontology.org/amigo/term/GO:0048188
